# protein homodimerization activity

Organism: Bos taurus
Source: Gene Ontology annotations
Aspect: molecular function
Evidence codes: IBA biological aspect of ancestor; IDA direct assay; IEA electronic annotation; IPI physical interaction; ISA sequence alignment; ISS sequence or structural similarity

Binding to an identical protein to form a homodimer.

Genes annotated directly (22):
- PTH1R (parathyroid hormone 1 receptor): enables, ISS; IBA
- XDH (xanthine dehydrogenase): enables, IDA PMID:11005854
- LYRM4 (LYR motif containing 4): enables, IDA PMID:29097656; IEA
- DCN (decorin): enables, IDA PMID:15501918
- ATP5IF1 (ATP synthase inhibitory factor subunit 1): enables, IDA PMID:18687699
- CEP57 (centrosomal protein 57): enables, ISS PMID:12717444
- SOD1 (superoxide dismutase 1): enables, IDA PMID:12906825
- DPYD (dihydropyrimidine dehydrogenase): enables, IDA PMID:8373446; IEA
- JUP (junction plakoglobin): enables, IPI with JUP PMID:8188687
- KLKB1 (kallikrein B1): enables, IDA PMID:8186264
- PDE2A (phosphodiesterase 2A): enables, IBA
- TRIM5 (tripartite motif containing 5): enables, IBA
- LPL (lipoprotein lipase): enables, IDA PMID:16179346
- CSN1S2 (casein alpha-S2): enables, IDA PMID:8186264
- CSN2 (casein beta): enables, IDA PMID:8186264
- PAFAH1B2 (platelet activating factor acetylhydrolase 1b catalytic subunit 2): enables, IDA PMID:10542206
- VEGFA (vascular endothelial growth factor A): enables, IDA PMID:2798412
- LOC516599 (tripartite motif-containing protein 5): enables, IBA
- CNGB1 (cyclic nucleotide gated channel subunit beta 1): enables, IDA PMID:16280326
- ECE1 (endothelin converting enzyme 1): enables, IPI with ECE1 PMID:7805846
- FKBP1A (FKBP prolyl isomerase 1A): enables, ISA PMID:11341768
- FDX1 (ferredoxin 1): enables, IDA PMID:12069587

Genes annotated directly: enables, IEA; ISS (24):
AOX1, COQ9, FBLN5, FUT9, FXR1, GGCT, HARS1, HES1, IDE, INHBB, MVD, MYOM1, NUDT16, PAFAH1B3, PGRMC1, PRPS1, SDS, STAT3, STAT5B, STING1, STK10, TYR, TYRP1, UBA5

Genes annotated directly: enables, IEA (317):
NECTIN3, IRAK3, S100A16, CPOX, TFRC, PRMT8, MAPK4, HSD17B1, CADM3, BAK1, VPS4B, DCLRE1B, HSD11B1, RBM11, A0ABI0P7K4, SLC39A13, MTPAP, PYCARD, MSH2, SRGAP2, KHK, LOC132342133, NECTIN1, PHETA2, TBC1D22A,
SLC11A1, FZD9, LOC615521, ADAM10, SLC26A5, PML, BARD1, DGCR8, RUVBL2, CD247, SARS1, ELAVL1, TSC2, CHMP4C, AKT1, ATF2, MLX, CAV2, PTPRO, PDXP, XPA, TPST1, NFS1, JDP2, SRM,
PSPH, STC2, DROSHA, S100A13, RAG1, DGKD, TERF1, WRN, TOP2A, RABEP1, COL9A1, ALDH3A2, ANO1, MMACHC, TMEM132A, RIPK1, CORO1A, CEP131, CBS, DSCAML1, FOXP3, GID8, ABCB9, TREX1, CEP135,
KIF20B, ABCB10, BLM, ENG, CENPF, TMIGD1, SERPINF2, PIP4K2B, EXT2, YARS2, PTGS2, GOLGA5, NEUROG1, MORC2, ABCB7, LDB1, XPNPEP3, IL17A, LRP4, GTF2A2, SNX1, PSAP, RASIP1, GYG1, ST6GAL1,
ABCD3, EFEMP2, APOA4, IRAK1, MID2, LCT, DNPH1, SUPV3L1, ABCG2, HIF1AN, SEPTIN12, ACHE, TBX15, TARBP2, HM13, HPS4, NQO2, FXR2, HPGDS, ZDHHC2, AXIN1, TPR, APPL2, ACOD1, S100A10,
ADD2, MTUS2, CIP2A, ABCD2, PIP4K2A, NR6A1, CARNMT1, GRM6, PECAM1, CLCN1, CDA, NACC2, GPD1, TERF2, SRF, HAND2, EXT1, UPB1, AMHR2, PTPRT, GRHL1, CHKA, HESX1, S100Z, SLC30A8,
MID1, ZBTB4, GLA, IL6R, HAND1, NUDT5, KCNN4, FLRT3, GLIPR2, THRSP, NLRC4, COL9A2, PAXX, HEYL, TERT, DCK, PPCS, CDADC1, HIP1R, TENM4, SCARB2, SLC8B1, CUBN, SFPQ, FAP,
CHEK2, CSF1R, A0AAA9TJX2, RELA, KNSTRN, KCNH2, TCAP, DST, MAG, MAP3K13, LRRK2, ZBTB38, GRPEL1, HSPB8, ALS2, PDCD6, SNX2, POU3F3, GHR, EPRS1, WDR54, ZBTB1, HVCN1, FIBIN, NR0B1,
NAGA, EEA1, MYH9, EXD2, DPY30, PSMF1, CSF1, ADRA2A, ZNF174, PEX7, ZNF318, APOA2, GADD45A, NR0B2, C25H16orf89, CIDEA, JAM3, CRYL1, ACSL6, CLTRN, CER1, NADK2, STK26, CCL5, ALDH1A3,
MYOM3, CAMK2A, SNF8, CEP43, HSD17B4, ADA2, NECTIN2, MAP3K12, MIXL1, CARD9, TOX3, TRIM8, TYW5, SMAD3, TWIST1, GEN1, GRPEL2, PRPH2, RAB11FIP4, HNF4A, BHLHE40, SP1, TIMM9, TPD52L1, TSSK4,
HMOX1, TP53BP2, THBS1, GREM1, COL2A1, MAP3K11, RAB11FIP2, APOE, SLC25A14, PAPSS1, ERN1, PDK2, USF1, SLC5A5, RIPK2, SPPL2B, INPP5F, JAML, LOC786363, F11R, NRBP1, BHLHE41, ECT2, TRNT1, ABCG1,
GLB1, KMT2A, NOD1, NR2C1, GDF15, CHMP4A, A0AAA9S9T4, RNF40, SLC4A1, PLEK, COMMD1, GCA, SRR, AGR2, MTHFD1L, LRP6, PNPO, DIAPH3, SMIM1, HOOK1, CCDC88A, PDGFC, LOC783879, CBY1, NDP,
CD4, ZHX2, MME, NUDT21, NTRK1, IDH1, MSTN, FCER1G, MGAT2, ADRB2, TIMM10, S100A5, SIRT6, PEX11B, BLTP3B, WHR1, G6PD

Genes annotated directly: enables, ISS (54):
- ACOX1 (acyl-CoA oxidase 1)
- ACTN1 (actinin alpha 1)
- AMBP (alpha-1-microglobulin/bikunin precursor)
- APOA1 (apolipoprotein A1)
- ARNT (aryl hydrocarbon receptor nuclear translocator)
- ATIC (5-aminoimidazole-4-carboxamide ribonucleotide formyltransferase/IMP cyclohydrolase)
- BAX (BCL2 associated X, apoptosis regulator)
- BIRC5 (baculoviral IAP repeat containing 5)
- CEBPA (CCAAT enhancer binding protein alpha)
- CEBPB (CCAAT enhancer binding protein beta)
- CHRNA7 (cholinergic receptor, nicotinic, alpha 7)
- CHUK (component of inhibitor of nuclear factor kappa B kinase complex)
- CISD1 (CDGSH iron sulfur domain 1)
- CISD2 (CDGSH iron sulfur domain 2)
- CITED1 (Cbp/p300 interacting transactivator with Glu/Asp rich carboxy-terminal domain 1)
- CPQ (carboxypeptidase Q)
- CREB3 (cAMP responsive element binding protein 3)
- CRPPA (CDP-L-ribitol pyrophosphorylase A)
- CRYAB (crystallin alpha B)
- DPP4 (dipeptidyl peptidase 4)
- ENDOG (endonuclease G)
- GNPTG (N-acetylglucosamine-1-phosphate transferase subunit gamma)
- GSS (glutathione synthetase)
- GUCY2D (guanylate cyclase 2D, retinal)
- HSP90AA1 (heat shock protein 90 alpha family class A member 1)
- HSPB6 (heat shock protein family B (small) member 6)
- IKBKB (inhibitor of nuclear factor kappa B kinase subunit beta)
- IKBKG (inhibitor of nuclear factor kappa B kinase regulatory subunit gamma)
- IKZF3 (IKAROS family zinc finger 3)
- MDH2 (malate dehydrogenase 2)
- MFF (mitochondrial fission factor)
- MFSD1 (major facilitator superfamily domain containing 1)
- MGAT4A (alpha-1,3-mannosyl-glycoprotein 4-beta-N-acetylglucosaminyltransferase A)
- MMUT (methylmalonyl-CoA mutase)
- ODC1 (ornithine decarboxylase 1)
- OXA1L (OXA1L mitochondrial inner membrane protein)
- PANK3 (pantothenate kinase 3)
- PARP1 (poly(ADP-ribose) polymerase 1)
- PDGFA (platelet derived growth factor subunit A)
- PHB2 (prohibitin 2)
- PLD6 (phospholipase D family member 6)
- RBM44 (RNA binding motif protein 44)
- RNF8 (ring finger protein 8)
- SEPHS1 (selenophosphate synthetase 1)
- TGFB2 (transforming growth factor beta 2)
- THAP1 (THAP domain containing 1)
- TLR9 (toll like receptor 9)
- TPI1 (triosephosphate isomerase 1)
- TPM1 (tropomyosin 1)
- TPM2 (tropomyosin 2)
- TPPP (tubulin polymerization promoting protein)
- TXNRD2 (thioredoxin reductase 2)
- TYROBP (transmembrane immune signaling adaptor TYROBP)
- VIL1 (villin 1)

Genes annotated directly: enables, ISS; IEA (21):
- CGAS (cyclic GMP-AMP synthase)
- PDLIM4 (PDZ and LIM domain 4)
- SLC51A (solute carrier family 51 member A)
- RDH5 (retinol dehydrogenase 5)
- HSPB1 (heat shock protein family B (small) member 1)
- RABL3 (RAB, member of RAS oncogene family like 3)
- DNM1L (dynamin 1 like)
- MIGA2 (mitoguardin 2)
- NAA60 (N-alpha-acetyltransferase 60, NatF catalytic subunit)
- UCP2 (uncoupling protein 2)
- GLCE (glucuronic acid epimerase)
- TRPC6 (transient receptor potential cation channel subfamily C member 6)
- SYNDIG1 (synapse differentiation inducing 1)
- WARS1 (tryptophanyl-tRNA synthetase 1)
- IZUMO3 (IZUMO family member 3)
- CASR (calcium sensing receptor)
- HPD (4-hydroxyphenylpyruvate dioxygenase)
- PARK7 (Parkinsonism associated deglycase)
- BLOC1S6 (biogenesis of lysosomal organelles complex 1 subunit 6)
- PLN (phospholamban)
- S100B (S100 calcium binding protein B)

Identifier: GO:0042803
Parent terms: is a identical protein binding; is a protein dimerization activity
